Organism: Homo sapiens
Source: Alliance of Genome Resources disease annotations
Evidence codes: IAGP association of genotype and phenotype; IDA direct assay; IMP mutant phenotype

Associated genes (13):
- PCDH1 (protocadherin 1): implicated, IAGP PMID:21929597
- STAT4 (signal transducer and activator of transcription 4): implicated, IAGP PMID:22192168
- HAVCR2 (hepatitis A virus cellular receptor 2): implicated, IAGP PMID:16159638
- IFNGR1 (interferon gamma receptor 1): implicated, IAGP PMID:21458658
- IL13 (interleukin 13): implicated, IAGP PMID:23815671
- SPINK5 (serine peptidase inhibitor Kazal type 5): implicated, IAGP PMID:20085599
- CD46 (CD46 molecule): implicated, IMP PMID:12055630
- IL4R (interleukin 4 receptor): implicated, IAGP PMID:20002627
- IL18 (interleukin 18): implicated, IAGP PMID:15806006
- CD80 (CD80 molecule): implicated, IAGP PMID:22192168
- DOCK8 (dedicator of cytokinesis 8): implicated, IAGP PMID:22534316
- XRCC1 (X-ray repair cross complementing 1): implicated, IAGP PMID:23375119
- PLAU (plasminogen activator, urokinase): implicated, IDA PMID:19416247

Shown not to apply (1):
- IL13 : not implicated, IAGP PMID:18410415

Further genes annotated to more specific terms (81):
ADAM17, APOE, BDNF, C3, CASP8, CCL20, CCL26, CCL27, CCR1, CCR2, CCR3, CCR5, CD40, CDSN, CLDN1, CLDN23, CMA1, COL6A5, CTLA4, CTSE, CX3CL1, CX3CR1, F2, FCGR2A, FLG,
FLT1, GSTM1, GSTP1, GSTT1, HAVCR1, HNMT, IFNG, IL13RA1, IL13RA2, IL17A, IL17F, IL18BP, IL2, IL21R, IL25, IL32, IL4, IL5, KDR, MBL2, MIR155, MIR21, MMP3, MMP9, MS4A2,
NAT1, NAT2, NFKBIA, NFKBIZ, NGF, NGFR, NOD1, NPSR1, NTRK1, PHF11, RELB, RNASE3, SELP, SHARPIN, SHOC2, TAP2, TGFB1, TIMD4, TLR2, TLR4, TLR7, TLR8, TMEM79, TNF, TNFAIP6,
TRAF3IP2, TRPV3, TSLP, VDR, VEGFA, WASL

Disease: contact dermatitis
A type of acute or chronic skin reaction in which sensitivity is manifested by reactivity to materials or substances coming in contact with the skin. It may involve allergic or non-allergic mechanisms.
Identifier: DOID:2773
Synonyms: contact dermatitides; contact dermatitis/eczema; Contact Eczema; contact hypersensitivities; Contact Hypersensitivity; Contact Sensitivities
Parent terms: is a dermatitis; is a Eczematous Skin Diseases
Child terms with annotated genes: irritant dermatitis (2); allergic contact dermatitis (87); occupational dermatitis (2)
